Organism: Mus musculus
Source: miEAA, GO Annotations indirect mature

microRNAs (3):
- mmu-miR-15a-5p
- mmu-miR-24-3p
- mmu-miR-541-5p

microRNA set: negative regulation of hypoxia-inducible factor-1alpha signaling pathway (GO:1902072)
